Increased size of nasopharyngeal adenoids
Homo sapiens, Human Phenotype Ontology gene annotations

An abnormal increase in the size of nasopharyngeal adenoids.

Identifier: HP:0040261
Parent terms: is a Abnormal size of nasopharyngeal adenoids

Genes with this phenotype in their diseases (7):
- FLNA (filamin A): Melnick-Needles syndrome (OMIM:309350, 1/1)
- ZBTB7A (zinc finger and BTB domain containing 7A): macrocephaly, neurodevelopmental delay, lymphoid hyperplasia, and persistent fetal hemoglobin (OMIM:619769, 12/12)
- RSPRY1 (ring finger and SPRY domain containing 1): Progressive spondyloepimetaphyseal dysplasia-short stature-short fourth metatarsals-intellectual disability syndrome (ORPHA:457395, frequent)
- FBN1 (fibrillin 1): Geleophysic dysplasia (ORPHA:2623, frequent)
- ADAMTSL2 (ADAMTS like 2): Geleophysic dysplasia (ORPHA:2623, frequent)
- LTBP3 (latent transforming growth factor beta binding protein 3): Geleophysic dysplasia (ORPHA:2623, frequent)
- TRAF3 (TNF receptor associated factor 3): immunodeficiency 132B (OMIM:621096, 1/1)
